Organism: Mus musculus
Source: MSigDB 2026.2.Mm, Mammalian Phenotype Ontology

Members (26):
Auts2, Atp1a3, Psmc5, Bace1, Dtnbp1, Scn1a, Slc12a5, Ccdc88a, Hnrnph2, Cdk5r1, Hprt1, Tbr1, Psap, Thrb, Nat8l, Taok2, Arhgap32, Cers6, L2hgdh, Il33, Gpr88, Dlgap4, Shank3, Chrnb2, Myt1l,
Lamp5

Gene list: MP_ABNORMAL_NONASSOCIATIVE_LEARNING
anomaly in the process of a simple form of learning whereby the repeated presence of a stimulus leads to a change in the probability or strength of the response to that stimulus; there is no association of one type of stimulus with another, rather it is a generalized response to the environment
Exact source: MP:0011616
